# peripheral artery disease

Organism: Homo sapiens
Source: Rat Genome Database disease ontology annotations
Evidence codes: EXP inferred from experiment; IAGP association of genotype and phenotype; IEP expression pattern; ISO sequence orthology

An artery disease that is characterized by build up of plaque in the arteries that carry blood to your head, organs, and limbs.

Genes annotated directly (16):
- NPY (neuropeptide Y): IEP PMID:21468772
- MTHFR (methylenetetrahydrofolate reductase): susceptibility, IAGP PMID:16274479
- GCH1 (GTP cyclohydrolase 1): treatment, ISO PMID:31623833
- NPY2R (neuropeptide Y receptor Y2): IEP PMID:21468772
- TRPA1 (transient receptor potential cation channel subfamily A member 1): ISO PMID:26441669
- ADIPOQ (adiponectin, C1Q and collagen domain containing): IEP PMID:16321391
- P2RY12 (purinergic receptor P2Y12): IAGP PMID:14662702
- AGXT (alanine--glyoxylate aminotransferase): IAGP from ClinVar PMID:25741868
- BMP8A (bone morphogenetic protein 8a): EXP from CTD PMID:27082954
- B2M (beta-2-microglobulin): severity, IEP PMID:21314441
- SERPINE1 (serpin family E member 1): IEP PMID:9201602
- BMP2 (bone morphogenetic protein 2): EXP from CTD PMID:27082954
- CCN1 (cellular communication network factor 1): severity, IEP PMID:33222686
- NPY1R (neuropeptide Y receptor Y1): IEP PMID:21468772
- NPY5R (neuropeptide Y receptor Y5): IEP PMID:21468772
- DAB2IP (DAB2 interacting protein): IAGP PMID:20622881

Identifier: DOID:0050830
Synonyms: peripheral arterial disease; peripheral arterial diseases; peripheral artery diseases
Parent terms: is a artery disease; is a atherosclerosis; is a peripheral vascular disease
